Organism: Mus musculus
Source: Alliance of Genome Resources curated wild-type expression
Aspect: anatomical structure

Genes expressed here (35):
- Acp3 (acid phosphatase 3): (TS20, RNA in situ)
- Aldoa (aldolase A, fructose-bisphosphate): (TS20, RNA in situ); (TS20, RNA in situ) PMID:27173853
- Ano9 (anoctamin 9): (TS20, RNA in situ) PMID:27173853
- Anxa8 (annexin A8): (TS23, RNA in situ)
- Ar (androgen receptor): (TS21, immunohistochemistry) PMID:16945680; (TS21, immunohistochemistry) PMID:26598695; 3 more
- Atp1b1 (ATPase, Na+/K+ transporting, beta 1 polypeptide): (TS23, RNA in situ)
- Bnipl (BCL2/adenovirus E1B 19kD interacting protein like): (TS20, RNA in situ)
- Btc (betacellulin, epidermal growth factor family member): (TS23, RNA in situ)
- C1qa (complement component 1, q subcomponent, alpha polypeptide): (TS20, RNA in situ) PMID:27173853
- Cebpa (CCAAT/enhancer binding protein alpha): (TS23, RNA in situ)
- Crygc (crystallin, gamma C): (TS20, RNA in situ)
- Ctnnb1 (catenin beta 1): (TS23, immunohistochemistry) PMID:26636186
- Dbndd2 (dysbindin domain containing 2): (TS20, RNA in situ)
- Dmd (dystrophin, muscular dystrophy): (TS20, RNA in situ) PMID:27173853
- Fkbp5 (FK506 binding protein 5): (TS24, RNA in situ) PMID:34074765
- Gata3 (GATA binding protein 3): (TS23, RNA in situ)
- Isl1 (ISL1 transcription factor, LIM/homeodomain): (TS23, RNA in situ)
- Kcnk1 (potassium channel, subfamily K, member 1): (TS23, RNA in situ)
- Lef1 (lymphoid enhancer binding factor 1): (TS21, RNA in situ)
- Mafb (MAF bZIP transcription factor B): (TS21, RNA in situ) PMID:26636186; (TS22, RNA in situ) PMID:26636186; 1 more
- Meis1 (Meis homeobox 1): (TS23, RNA in situ)
- Mpeg1 (macrophage expressed gene 1): (TS20, RNA in situ) PMID:27173853
- Mpzl2 (myelin protein zero-like 2): (TS23, RNA in situ)
- Nfib (nuclear factor I/B): (TS23, RNA in situ)
- Nr3c1 (nuclear receptor subfamily 3, group C, member 1): (TS23, RNA in situ)
- Pgr (progesterone receptor): (TS22, immunohistochemistry) PMID:17574608; (TS24, immunohistochemistry) PMID:17574608
- Pitx2 (paired-like homeodomain transcription factor 2): (TS23, RNA in situ)
- Prr5l (proline rich 5 like): (TS23, RNA in situ)
- Rhbg (Rh family B glycoprotein): (TS23, RNA in situ)
- Scel (sciellin): (TS23, RNA in situ)
- Smc2 (structural maintenance of chromosomes 2): (TS20, RNA in situ) PMID:27173853
- Sox2 (SRY (sex determining region Y)-box 2): (TS20, RNA in situ)
- Sox7 (SRY (sex determining region Y)-box 7): (TS20, RNA in situ)
- Tjp2 (tight junction protein 2): (TS23, RNA in situ)
- Usf1 (upstream transcription factor 1): (TS23, RNA in situ)

Further genes annotated to more specific terms (23):
- Cpm (carboxypeptidase M)
- Cxcl14 (C-X-C motif chemokine ligand 14)
- Dkk1 (dickkopf WNT signaling pathway inhibitor 1)
- Dlx5 (distal-less homeobox 5)
- Dlx6os1 (distal-less homeobox 6, opposite strand 1)
- Dlx6os3 (distal-less homeobox 6, opposite strand 3)
- Dsc3 (desmocollin 3)
- Dsg2 (desmoglein 2)
- Frzb (frizzled-related protein)
- Gja1 (gap junction protein, alpha 1)
- Hoxb13 (homeobox B13)
- Hs3st3b1 (heparan sulfate (glucosamine) 3-O-sulfotransferase 3B1)
- Igfbp2 (insulin-like growth factor binding protein 2)
- Irs4 (insulin receptor substrate 4)
- Kcnab1 (potassium voltage-gated channel, shaker-related subfamily, beta member 1)
- Msx1 (msh homeobox 1)
- Msx2 (msh homeobox 2)
- Osr2 (odd-skipped related 2)
- Serpinb3b (serine (or cysteine) peptidase inhibitor, clade B (ovalbumin), member 3B)
- Syt13 (synaptotagmin XIII)
- Tspan12 (tetraspanin 12)
- Wif1 (Wnt inhibitory factor 1)
- Wnt5a (WNT family member 5A)

Structure: genital tubercle mesenchyme of female
The genital tubercle mesenchyme of female (gtm) (TS:20-20) is the mesenchyme of the genital tubercle surrounding the epithelium of phallic urethra of female.
Identifier: EMAPA:29621
Parent terms: is a female reproductive system mesenchyme; is a genital tubercle mesenchyme; part of genital tubercle of female
Child terms with annotated genes: mesenchyme of distal genital tubercle of female (23); mesenchyme of proximal genital tubercle of female (14)
